Kat7 (K(lysine) acetyltransferase 7)
Mus musculus, ChIP-Atlas target genes

Method: ChIP-seq peaks within 1 kb of the transcription start site, averaged over public experiments; at most 1,000 genes are listed

Genes ranked by mean peak score (33):
Asmt, Bod1, Oasl1, Sspn, Dema1, Mettl14, Sfi1, Cwf19l1, Aebp2, Endod1, Med6, Zfp791, Dclk1, Rnf7, Myl6b, Cyp2b13, Psma2, Mrpl32, Rint1, Cep78, Mxi1, Stard7, Rhov, Guk1, Tas2r134,
Wdr95, 4930524B15Rik, Olah, Slc25a41, Itgb3, Percc1, Slc61a1, Dux
